# Tam, m2a-like, NA

Organism: Mus musculus
Source: singleCellBase
Tissue: NA

Markers, PMID 33301708 (7):
Adgre1, Arg1, C1qc, Ctsd, Hmox1, Itgam, Mmp12

Papers: Obesity Shapes Metabolism in the Tumor Microenvironment to Suppress Anti-Tumor Immunity
